leucine-tRNA ligase activity
Caenorhabditis elegans, Gene Ontology annotations

Catalysis of the reaction: leucine + ATP + tRNA(Leu) = AMP + diphosphate + 2 H+ + Leu-tRNA(Leu).

Identifier: GO:0004823
Synonyms: leucyl-tRNA synthetase activity
Parent terms: is a aminoacyl-tRNA ligase activity
Aspect: molecular function
Evidence codes: IBA biological aspect of ancestor; IEA electronic annotation

Genes annotated directly (2):
- lars-1 (Leucine--tRNA ligase): enables, IEA; IBA
- lars-2 (leucine--tRNA ligase): enables, IEA; IBA
